Curated Gene Ontology annotations of one organism
Evidence codes: ISS sequence or structural similarity

mitochondrial inner membrane (cellular component, GO:0005743)
- MT-CYB (Cytochrome b): located in, ISS

Organism: Ningaui timealeyi
